# ZNF671 (zinc finger protein 671)

Organism: Homo sapiens
Source: ChEA3 tissue library, upper GI
Content: genes co-expressed with the factor in samples of this tissue

Co-expressed genes (300):
RPL15P18, FOLR1, CTD-2182N23.1, RPS15AP40, SPCS2P1, AL590762.6, RASGEF1A, H2AC19, RP11-14C10.2, RAET1K, HMOX1, GSTA2, PNMT, SPATA32, HMG20A, RP11-618P17.4, H2BC11, CXorf49, CXorf49B, RGS17P1, RBM8B, NKAIN3, BX842568.4, SPDEF, IHH,
POU2AF3, GEMIN8, SLC68A2P, AFM, GARIN5A, RPS20P14, NBEAP1, DNAJC2, FNIP2, FAHD1, SNAPC2, FIGNL1, SETD4, H2BC4, RPS26P4, RPL7P36, NMB, RP11-681H10.1, ZDHHC20P3, RP11-471J7.1, ST6GALNAC4P1, RP4-669P10.19, RP11-1152B5.1, AC005307.3, RPL17P2,
RP11-365D23.2, GTF2IRD2P1, VN1R74P, RPL12P36, LAMTOR1, SIGLECL1, RPS4XP9, CTD-2587H24.1, ANKRD26P4, AC007325.3, AC023491.1, PGGT1BP1, CTD-2015B23.2, TAS1R1, RP11-26H16.4, FCRLA, RP4-781L3.1, CTD-2265D6.2, RP11-485M7.1, BMPR1AP1, CTD-2339M3.1, TMSB4Y, CPNE9, PROS2P, NPIPB8,
TGM7, KLC3, VPS35P1, NLRP6, NUFIP1P1, RP1-302G2.5, SLC47A1, ST8SIA6, ARL5B, PPP1R14D, SIK3, HNRNPKP2, TLDC2, MICU3, SERBP1P3, RP11-206L10.8, RPTN, CPNE5, ZFP37, ABCC6P2, ZNF815P, COX17, RPL22P19, KDF1, FCRLB,
SMAD9, SAMD10, ATP5PBP1, RP4-725G10.3, RAB40C, NBPF17P, LY75-CD302, HERC2P10, COL6A4P2, RAC1P5, A1CF, CASP9, TMEM147, DGCR6L, SIX2, ATP6V0E1P1, INTS4, MTCYBP12, SALL2, RANP4, EBLN2, ZSCAN12, TM4SF5, ASIC1, RP11-383F6.1,
PLB1, HSPD1P6, RP11-433A19.2, NFXL1, SYCE1L, FRG1EP, TMEM170B, POGLUT2P1, NPIPB7, RPL7AP28, AP000705.8, ADPRM, UTP3, RP1-102E24.1, ANGPTL3, ZNF16, TIGD1, RP11-271K11.5, RP11-463D19.2, CPB2, FXYD7, ABCF2, RSPRY1, CFAP53P1, BCRP3,
MROH7-TTC4, SMAD4, SAP130, EEF1A1P3, RP11-449H3.1, RP4-775C13.1, RP11-305M3.2, GDF15, SLC35A4, CCM2, DNM1P47, RP5-877J2.1, RP11-312A15.3, AC091492.2, RPL23AP17, E2F3, DTX3, EYA4, AC079807.1, PIGCP1, IPO7P1, AC005086.1, JUND, CYP4A11, SUSD1,
RP11-874G11.1, RP11-492M23.2, NSUN7, OFD1P6Y, MTND1P22, JADE1, DSTNP1, RP11-540D14.8, RPL36AP33, KCNG3, MBLAC1, ITGB2, PDCD6IPP1, ACAA2, RP11-73B8.1, RPL7P38, CNTNAP5, PRORSD1P, ENOX1, AGTR1, IL19, QNG1, CRHBP, AIRE, AC007790.4,
DPY19L1P2, UROD, TPM4P1, SOX5, RP11-256G5.1, BFSP1, NUP210L, BTNL2, RP1-228H13.2, RP11-102M11.1, PKHD1L1, TTC23, MAMLD1, ATAD1, ZNF227, PABPC1P1, PTPRG, RP1-179N16.3, CCS, RP11-925D8.1, RPL34P31, GRM4, TMEM87B, AHRR, BPHL,
AC009065.1, PIK3R5, FAM3B, RP11-722G7.1, SCAND3P1, FAHD2CP, HGD, IL18R1, GSTA1, AFF4, PABPC1P3, PRAMEF19, PSMG2, NDUFC1, TOB1, NHLRC3, RP11-497H16.7, PTPN18, WDR91, UBE2V1P2, RPL7AP4, CROCCP3, CRTC2, STX1B, NDE1P2,
ZC3H11B, EPG5, RAMAC, CACNB1, PURB, NWD2, SRRM1, HSP90AB6P, IL17RC, C11orf96, RP11-1070B7.3, EXOSC3, RPS26P28, RAPGEF6, PPP1R14B, RPS5, ZFP14, LDHAP4, SLC10A6, RPL31P61, GNLY, TMED1, CRB3, AC254952.1, TXNDC15,
KLHL2P1, CTD-2554C21.1, ATP6V0A1, ZNF614, BAHCC1, RPL3P9, ICAM5, NR2E1, UBE4A, LTK, SUCO, WASF1, RASA4DP, SLC43A3, RPS7, POM121B, TPI1P1, RP11-360O19.5, AC105339.1, ZXDB, KRABD2, MKRN2OS, DCP2, CGREF1, RP11-365F18.3
